# ZFP36L2 (ZFP36 like 2 zinc finger CCCH-type)

Organism: Homo sapiens
Source: TFLink, small- and large-scale evidence

Targets (159):
ANG, ANKMY1, ANKRD62, AP5S1, APTX, ARRDC5, AXIN2, B4GAT1, BCAR3, BCKDHA, BET1, BIRC3, BLK, BMPR2, BTNL8, C2CD2, CALN1, CANX, CCDC107, CCDC186, CDKN1A, CFAP418, CHST14, CLNS1A, CMSS1,
COL6A2, COMMD10, COX11, COX15, CYP2C18, DNAAF11, DNAJA1, DPY30, EFNB2, EIF1, EIF2B1, EIF2B3, ENTPD4, ERCC1, ERRFI1, FAM24B, FANCI, FKTN, FMC1, FUS, GATC, GEMIN6, GLB1L, GLUD1, GNAI3,
GNB1, GNLY, GSK3B, GSTA4, GSTM4, GTF2H1, GTF2H3, H2BC4, H3C1, HDAC4, HIF1A, HMGA2, HPS5, INVS, KIF20B, KPNB1, KRR1, LRP3, LYG2, MACROD1, MAP1B, MAP1LC3B, MED16, MPC2, MYO16,
MZT1, NDUFS7, NEK10, NUP153, NUP85, OR2AT4, PARP2, PCLAF, PHLDA3, PIH1D1, PKNOX1, PLA2G4E, POLDIP3, POLG, PPP3CA, PPP6R3, PRMT5, PTCD3, R3HDM2, RAB10, RADX, RBM44, RFX7, RGS5, RNASE4,
RPAP1, RPAP2, RPL5, RPS13, RPS6, RSPH1, SACM1L, SAR1A, SAV1, SAYSD1, SCYL1, SEC22B, SELENBP1, SERPINE1, SHF, SIKE1, SIRAL1, SLCO2B1, ST13, STX16, STX16-NPEPL1, SUCLA2, TAF13, TBC1D32, TEAD2,
THADA, THUMPD3, TMCO2, TMEM218, TMEM248, TMEM259, TNFSF14, TOMM22, TOR1A, TPR, TRIAP1, TRIM41, TRIM7, TRIP4, TRUB2, TTC31, TUBB4A, TXN2, UHRF1, UNK, URB1, USP18, UTP3, VTI1A, WDR35,
YEATS2, YIPF2, ZC3H11D, ZFP36L1, ZNF300, ZNF567, ZNF790, ZNF839, ZNFX1
